Organism: Rattus norvegicus
Source: miEAA, GO Annotations indirect mature

microRNAs (1):
- rno-miR-101a-3p

microRNA set: cell proliferation involved in heart morphogenesis (GO:0061323)
